xenobiotic metabolic process
Sus scrofa, Gene Ontology annotations

The chemical reactions and pathways involving a xenobiotic compound, a compound foreign to the organism exposed to it. It may be synthesized by another organism (like ampicilin) or it can be a synthetic chemical.

Identifier: GO:0006805
Synonyms: xenobiotic metabolism
Parent terms: is a metabolic process; part of cellular response to xenobiotic stimulus
Child terms with annotated genes: arsonoacetate metabolic process (1); xenobiotic catabolic process (17)
Aspect: biological process
Evidence codes: IBA biological aspect of ancestor; IEA electronic annotation; ISS sequence or structural similarity

Genes annotated directly (1):
- CBR1 (carbonyl reductase 1): involved in, ISS

Genes annotated directly: involved in, IBA (16):
- CYP2J93 (cytochrome P450 family 2 subfamily J member 93)
- CYP2J34 (cytochrome P450 family 2 subfamily J member 34)
- LOC100526118 (glutathione S-transferase A1)
- CYP2G2 (cytochrome P450 family 2 subfamily G member 2)
- GSTA1 (glutathione S-transferase alpha 1)
- CYP2J33 (cytochrome P450 family 2 subfamily J member 33)
- CYP2B6B (cytochrome P450 family 2 subfamily B member 6B)
- LOC100510917 (glutathione S-transferase A4)
- A0A286ZQC2
- LOC110261221 (cytochrome P450 2J2)
- CYP2U1 (cytochrome P450 family 2 subfamily U member 1)
- CYP2F1 (cytochrome P450 family 2 subfamily F member 1)
- FMO4 (flavin containing dimethylaniline monoxygenase 4)
- CYP2E1 (cytochrome P450 family 2 subfamily E member 1)
- CYP2R1 (cytochrome P450 family 2 subfamily R member 1)
- A0A8W4FII9

Genes annotated directly: involved in, IEA (21):
TPMT AHR AHRR NR1I2 BPHL CYP26A1 CYP26B1 AOX1 SULT1C4 A0A8W4FMJ7 CYP1B1 LOC100623616 GSTO2 SULT1B1 CYP46A1 S100A12 VKORC1 FMO5 ABHD10 CYP1A2 SULT1C3

Genes annotated directly: involved in, IBA; IEA (4):
- CYP2D6 (cytochrome P450 family 2 subfamily D member 6)
- CYP2W1 (cytochrome P450 family 2 subfamily W member 1)
- FMO2 (flavin containing dimethylaniline monoxygenase 2)
- GSTA4 (glutathione S-transferase alpha 4)

Further genes annotated to more specific terms (14):
- A0A5G2R7F0
- CRYZ (crystallin zeta)
- CYP2C297 (cytochrome P450 family 2 subfamily C member 297)
- CYP2C301 (cytochrome P450 family 2 subfamily C member 301)
- CYP2C33 (cytochrome P450 family 2 subfamily C member 33)
- CYP2C42 (cytochrome P450 family 2 subfamily C member 42)
- DPYD (dihydropyrimidine dehydrogenase)
- GSTM3 (glutathione S-transferase mu 3)
- GSTO1 (glutathione S-transferase omega 1)
- HEMK2 (HemK methyltransferase 2, ETF1 glutamine and histone H4 lysine)
- LOC100739741 (cytochrome P450 2C23-like)
- NUDT15 (nudix hydrolase 15)
- PRKCE (protein kinase C epsilon)
- UPP2 (uridine phosphorylase 2)
